# NONHSAG032623

Organism: Homo sapiens
Source: miEAA, NPInter mature

microRNAs (8):
- hsa-miR-154-3p
- hsa-miR-33a-3p
- hsa-miR-33b-3p
- hsa-miR-34c-5p
- hsa-miR-382-5p
- hsa-miR-449a
- hsa-miR-449b-3p
- hsa-miR-582-3p
